Organism: Xenopus laevis
Source: Alliance of Genome Resources disease annotations
Evidence codes: IEA electronic annotation

Associated genes (2):
- magt1.L (magnesium transporter 1 L homeolog): implicated via orthology, IEA based on MAGT1 (Hsa)
- magt1.S (magnesium transporter 1 S homeolog): implicated via orthology, IEA based on MAGT1 (Hsa)

Disease: congenital disorder of glycosylation Icc
A congenital disorder of glycosylation type I characterized by developmental delay, impaired intellectual development, and mild facial dysmorphism associated with abnormal serum transferrin isoelectic focusing consistent with a type 1 pattern that has material basis in hemizygous mutation in the MAGT1 gene on chromosome Xq21.1.
Identifier: DOID:0111839
Synonyms: CDG1CC; congenital disorder of glycosylation type 1cc; congenital disorder of glycosylation type Icc
Parent terms: is a congenital disorder of glycosylation type I; is a X-linked recessive disease
